# focal segmental glomerulosclerosis 8

Organism: Xenopus tropicalis
Source: Alliance of Genome Resources disease annotations
Evidence codes: IEA electronic annotation

A focal segmental glomerulosclerosis that has material basis in an autosomal dominant mutation of the ANLN gene on chromosome 7p14.2.

Associated genes (1):
- anln (anillin, actin binding protein): implicated via orthology, IEA based on ANLN (Hsa)

Identifier: DOID:0111133
Synonyms: ANLN-related condition; FSGS8
Parent terms: is a autosomal dominant disease; is a focal segmental glomerulosclerosis
